Curvularia lunata: curated Gene Ontology annotations
Source: UniProt-GOA
Evidence codes: ISS sequence or structural similarity

serine-type endopeptidase activity (molecular function, GO:0004252)
- B3V0K8 (Subtilisin-like serine protease Cur l 4.0101): enables, ISS

squalene synthase [NAD(P)H] activity (molecular function, GO:0051996)
- clz20 (Squalene synthase clz20): enables, ISS

proteolysis (biological process, GO:0006508)
- B3V0K8: involved in, ISS
